# guanyl-nucleotide exchange factor adaptor activity

Organism: Bos taurus
Source: Gene Ontology annotations
Aspect: molecular function
Evidence codes: IEA electronic annotation

The binding activity of a molecule that brings together a guanyl-nucleotide exchange factor and one or more other proteins, permitting them to function in a coordinated way.

Genes annotated directly (1):
- GRB2 (growth factor receptor bound protein 2): enables, IEA

Identifier: GO:0005091
Parent terms: is a protein-macromolecule adaptor activity; is a GTPase regulator activity
